# PMC10253947-ijms-24-09361.nxml--Top 15 Up-Regulated Genes

Organism: Homo sapiens
Source: Enrichr library Rummagene signatures
Set type: gene sets mined from supplementary tables of open-access papers
Resource: https://rummagene.com/

Labelled up (29):
SS18, DNAJC14, UFL1, BBS7, NAV2, SLC60A1, SLC35E3, STYK1, VLDLR, TYRO3, VGLL1, ATP2B1, HSPA2, SNORC, CYB5R2, GPR37, YIF1A, NFAT5, LRATD1, TRIM27, RGS17, TNRC6B, IFT57, GDE1, PTP4A1,
DMXL2, EPHX4, IER5L, L1CAM

Study: PMC10253947
